microRNA set: UQCRH
Species: Homo sapiens
Database: miEAA, NPInter mature

microRNAs (16):
hsa-miR-376c-3p hsa-miR-708-3p hsa-miR-382-5p hsa-miR-497-3p hsa-miR-130a-3p hsa-miR-424-5p hsa-miR-23a-3p hsa-miR-16-1-3p hsa-miR-503-3p hsa-miR-23c hsa-miR-15b-5p hsa-miR-103a-2-5p hsa-miR-195-3p hsa-miR-23b-3p hsa-miR-22-3p hsa-miR-28-3p
